Organism: Drosophila melanogaster
Source: FlyEnrichr library GO Molecular Function 2018
Set type: genes annotated to a Gene Ontology molecular function

Genes (23):
- Nup153 (Nucleoporin 153kD)
- Tom20 (Translocase of outer membrane 20)
- Sec61alpha (Sec61 alpha subunit)
- Kap-alpha1 (karyopherin alpha1)
- Nup214 (Nucleoporin 214kD)
- KdelR (KDEL receptor)
- Tnpo (Transportin)
- Arts (Artemis)
- CG8219 (uncharacterized protein)
- Fs(2)Ket (Female sterile (2) Ketel)
- tomboy20 (tomboy20)
- Srp54k (Signal recognition particle 54k)
- Tnpo-SR (Transportin-Serine/Arginine rich)
- CG31229 (uncharacterized protein)
- cdm (cadmus)
- CG14712 (uncharacterized protein)
- Apl (Apollo)
- Sec24AB (Secretory 24AB)
- CG10950 (uncharacterized protein)
- SsRbeta (Signal sequence receptor beta)
- Nup58 (Nucleoporin 58kD)
- Nup98-96 (Nucleoporin 98-96kD)
- Karybeta3 (Karyopherin beta 3)

Set: signal sequence binding (GO:0005048)
